# Chronic Atrial Fibrillation

Organism: Homo sapiens
Source: Harmonizome dataset DisGeNET Gene-Disease Associations
Set type: disease
Association: gene-disease associations curated from genetic association studies
Measurement: genetic association by data aggregation from genome-wide association and other genetic association studies

Genes (27):
- AGT (angiotensinogen)
- CACNA1C (calcium voltage-gated channel subunit alpha1 C)
- CACNB2 (calcium voltage-gated channel auxiliary subunit beta 2)
- CCN2 (cellular communication network factor 2)
- CD34 (CD34 molecule)
- FSD1 (fibronectin type III and SPRY domain containing 1)
- FSD1L (fibronectin type III and SPRY domain containing 1 like)
- GJA1 (gap junction protein alpha 1)
- GJA5 (gap junction protein alpha 5)
- HCN4 (hyperpolarization activated cyclic nucleotide gated potassium channel 4)
- HSP90B1 (heat shock protein 90 beta family member 1)
- HTR4 (5-hydroxytryptamine receptor 4)
- KCNK3 (potassium two pore domain channel subfamily K member 3)
- MANF (mesencephalic astrocyte derived neurotrophic factor)
- NLRP3 (NLR family pyrin domain containing 3)
- NOS3 (nitric oxide synthase 3)
- NPPA (natriuretic peptide A)
- PDGFRB (platelet derived growth factor receptor beta)
- PLN (phospholamban)
- PPP1R3A (protein phosphatase 1 regulatory subunit 3A)
- REN (renin)
- RYR2 (ryanodine receptor 2)
- SCN5A (sodium voltage-gated channel alpha subunit 5)
- SLC8A1 (solute carrier family 8 member A1)
- SLN (sarcolipin)
- TNF (tumor necrosis factor)
- UCP1 (uncoupling protein 1)

Link: https://www.disgenet.org/browser/0/1/0/C0694539
